GO term: positive regulation of TRAIL-activated apoptotic signaling pathway
Species: Sus scrofa
Database: Gene Ontology annotations
Description: Any process that activates or increases the frequency, rate or extent of TRAIL-activated apoptotic signaling pathway.
Identifier: GO:1903984
Synonyms: positive regulation of TRAIL-activated extrinsic apoptotic signaling pathway; positive regulation of TRAIL-induced apoptotic signaling pathway; positive regulation of tumor necrosis factor-related apoptosis-inducing ligand apoptotic signaling pathway; up regulation of TRAIL-activated apoptotic signaling pathway; up regulation of TRAIL-activated extrinsic apoptotic signaling pathway; up regulation of TRAIL-induced apoptotic signaling pathway
Parent terms: is a positive regulation of extrinsic apoptotic signaling pathway via death domain receptors; is a regulation of TRAIL-activated apoptotic signaling pathway
Regulates: positively regulates TRAIL-activated apoptotic signaling pathway
Aspect: biological process
Evidence codes: IEA electronic annotation

Genes annotated directly (1):
- ATF3 (activating transcription factor 3): involved in, IEA
